Phenotype: Nephrogenic rest
Species: Homo sapiens
Database: Human Phenotype Ontology gene annotations
Description: Abnormally persistent clusters of embryonal cells, representing microscopic malformations (dysplasias) of the developing kidney.
Identifier: HP:0100880
Parent terms: is a Abnormal renal morphology

Genes with this phenotype in their diseases (2):
- BMPER (BMP binding endothelial regulator): diaphanospondylodysostosis (OMIM:608022)
- DIS3L2 (DIS3 like 3'-5' exoribonuclease 2): Perlman syndrome (OMIM:267000)
